Set: Protein Localization to Microtubule Cytoskeleton (GO:0072698)
Species: Homo sapiens
Database: Enrichr library GO Biological Process 2026
Set type: genes annotated to a Gene Ontology biological process
Resource: http://www.geneontology.org/

Genes (10):
- CHAMP1 (chromosome alignment maintaining phosphoprotein 1)
- CRIPT (CXXC repeat containing interactor of PDZ3 domain)
- DIAPH1 (diaphanous related formin 1)
- KIF20B (kinesin family member 20B)
- MAPRE1 (microtubule associated protein RP/EB family member 1)
- MAPRE2 (microtubule associated protein RP/EB family member 2)
- MAPRE3 (microtubule associated protein RP/EB family member 3)
- MID1 (midline 1)
- MID2 (midline 2)
- SACK1D (scaffolding CK1 anchoring protein D)
